GO term: DNA-templated transcription
Species: Xenopus tropicalis
Database: Gene Ontology annotations
Description: The synthesis of an RNA transcript from a DNA template.
Identifier: GO:0006351
Synonyms: DNA-dependent transcription; transcription, DNA-dependent; transcription, DNA-templated
Parent terms: is a RNA biosynthetic process; part of gene expression
Child terms with annotated genes: promoter clearance during DNA-templated transcription (4); DNA-templated transcription initiation (65); DNA-templated transcription termination (9); DNA-templated transcription elongation (41); transcription by RNA polymerase I (18); transcription by RNA polymerase II (108); transcription by RNA polymerase III (27); mitochondrial transcription (6); mRNA transcription (2); snRNA transcription (11); rRNA transcription (6); tRNA transcription (5); piRNA transcription (1)
Aspect: biological process
Evidence codes: IEA electronic annotation; ISS sequence or structural similarity

Genes annotated directly: acts upstream of or within, IEA (57):
- cbfa2t2 (CBFA2/RUNX1 translocation partner 2)
- cbfa2t3 (CBFA2/RUNX1 translocation partner 3)
- ccnh (cyclin H)
- cebpa (CCAAT enhancer binding protein alpha)
- cebpb (CCAAT enhancer binding protein beta)
- cebpd (CCAAT enhancer binding protein delta)
- cebpe (CCAAT enhancer binding protein epsilon)
- cebpg (CCAAT enhancer binding protein gamma)
- dido1 (death inducer-obliterator 1)
- gpbp1 (GC-rich promoter binding protein 1)
- gpbp1l1 (GC-rich promoter binding protein 1-like 1)
- gtf2h1 (general transcription factor IIH subunit 1)
- gtf2h2 (general transcription factor IIH subunit 2)
- hira (histone cell cycle regulator)
- hoxa9 (homeobox A9)
- hoxb9 (homeobox B9)
- hoxd9 (homeobox D9)
- ino80 (INO80 complex ATPase subunit)
- lin9 (lin-9 DREAM MuvB core complex component)
- LOC100490835
- nfil3 (nuclear factor, interleukin 3 regulated)
- phf3 (PHD finger protein 3)
- polr1a (polymerase (RNA) I polypeptide A)
- polr1b (polymerase (RNA) I polypeptide B)
- polr1c (RNA polymerase I and III subunit C)
- polr1d.2 (RNA polymerase I and III subunit D, gene 2)
- polr1e (polymerase (RNA) I polypeptide E)
- polr1h (RNA polymerase I subunit H)
- polr2a (RNA polymerase II subunit A)
- polr2b (polymerase (RNA) II (DNA directed) polypeptide B, 140kDa)
- polr2c (polymerase (RNA) II (DNA directed) polypeptide C, 33kDa)
- polr2e (polymerase (RNA) II (DNA directed) polypeptide E, 25kDa)
- polr2f (polymerase (RNA) II subunit F)
- polr2g (polymerase (RNA) II (DNA directed) polypeptide G)
- polr2h (polymerase (RNA) II subunit H)
- polr2i (polymerase (RNA) II subunit I)
- polr2j (polymerase (RNA) II (DNA directed) polypeptide J, 13.3kDa)
- polr2k (polymerase (RNA) II subunit K)
- polr2l (RNA polymerase II, I and III subunit L gene 1)
- polr2l.2 (polymerase (RNA) II (DNA directed) polypeptide L, 7.6kDa, gene 2)
- polr3a (polymerase (RNA) III (DNA directed) polypeptide A, 155kDa)
- polr3b (polymerase (RNA) III (DNA directed) polypeptide B)
- polr3c (polymerase (RNA) III (DNA directed) polypeptide C (62kD))
- polr3e (polymerase (RNA) III (DNA directed) polypeptide E (80kD))
- polr3e.2 (polymerase (RNA) III (DNA directed) polypeptide E (80kD) gene 2)
- polr3h (polymerase (RNA) III (DNA directed) polypeptide H (22.9kD))
- polr3k (polymerase (RNA) III (DNA directed) polypeptide K, 12.3 kDa)
- polrmt (polymerase (RNA) mitochondrial (DNA directed))
- runx1t1 (RUNX1 translocation partner 1)
- scai (suppressor of cancer cell invasion)
- spocd1 (SPOC domain containing 1)
- taf4 (TATA-box binding protein associated factor 4)
- taf4b (TATA-box binding protein associated factor 4b)
- tcea1 (transcription elongation factor A (SII), 1)
- tcea3 (transcription elongation factor A (SII), 3)
- tceanc (transcription elongation factor A (SII) N-terminal and central domain containing)
- tceanc2 (transcription elongation factor A (SII) N-terminal and central domain containing 2)

Genes annotated directly: acts upstream of or within, ISS (4):
mkrn2, tbpl2, rfx3, foxc1

Further genes annotated to more specific terms (130):
aff1, aff2, aff3, aff4, atad2, atad2b, bdp1, brf1, brf2, btbd18, cavin1, ccdc124, cdc73, cdk7, cdk9, crcp, ctr9, dlx4, dr1, drap1, eaf1, eaf2, ell, ell2, ell3,
eloa, elob, elof1, elp2, eny2, ercc2, ercc3, fam47e, gtf2a1, gtf2a1l, gtf2a2, gtf2b, gtf2e1, gtf2e1.2, gtf2e2, gtf2f1, gtf2f2, gtf2h4, gtf2h5, gtf2ird1, gtf3c1, gtf3c2, gtf3c3, gtf3c4, gtf3c5,
gtf3c6, ice1, ice2, ints12, ints13, ints14, ints6, ints6l, ints9, kat7, leo1, LOC100497894, LOC101734916, med16, mmd, mterf2, nedd4, ocel1.2, paf1, pbrm1, pcf11, pcid2, polr1f, polr2d, polr2m,
polr3d, polr3f, polr3g, polr3gl, prdm4, rpap1, rprd1a, rprd1b, rrn3, setx, sirt5, skic8, snapc1, snapc2, snapc3, snapc4, snapc5, sox17b, spty2d1, ssu72, supt3h, supt4h1, supt5h, supt6h, taf1,
taf10, taf11, taf12, taf13, taf1a, taf1b, taf1c, taf2, taf3, taf5, taf6, taf6l, taf7L, taf8, taf9b, tbp, tbpl1, tcof1, tefm, tet3, tfam, tfb1m, tfb2m, tox4, ttf1,
ubtf, usp15, wdr5, wdr82, zgrf1
